# vesicle organization

Organism: Macaca mulatta
Source: Gene Ontology annotations
Aspect: biological process
Evidence codes: IBA biological aspect of ancestor; IEA electronic annotation

A process that is carried out at the cellular level which results in the assembly, arrangement of constituent parts, or disassembly of a vesicle.

Genes annotated directly (3):
- SNX11 (sorting nexin 11): involved in, IEA; IBA
- SORT1 (sortilin 1): involved in, IBA; IEA
- SNX10 (sorting nexin 10): involved in, IBA

Genes annotated directly: involved in, IEA (7):
- CAV2 (caveolin 2)
- SYT1 (synaptotagmin 1)
- FNBP1L (formin binding protein 1 like)
- AP3D1 (adaptor related protein complex 3 subunit delta 1)
- TBC1D20 (TBC1 domain family member 20)
- PLEKHF1 (pleckstrin homology and FYVE domain containing 1)
- VAMP7 (vesicle associated membrane protein 7)

Further genes annotated to more specific terms (234):
GOSR1, SEC24D, SNX5, STX16, AGFG1, SNF8, SYT11, AP2M1, SPPL2C, CD34, PIP4K2A, PIKFYVE, VTI1B, SRPX, STX10, GPR143, CHMP5, TYRP1, SQSTM1, CERS2, VPS13B, MYO18A, WASHC4, TGFBRAP1, YKT6,
PLEKHA8, UNC13D, ATP6AP1, PIP4K2B, CHMP4B, VAMP2, SNCA, MX1, RAB34, ATP6V0D1, ZDHHC15, RUBCNL, PREB, EPHX4, CHMP7, PI4K2A, AKTIP, RAB14, HPS4, USP50, SEC13, SRGN, TMCC1, VAPB, YIPF4,
VPS18, CLTRN, ACRBP, BLOC1S6, SEC24A, TFG, RNF26, STX4, GOLPH3L, CCDC136, MIA3, SEC24B, SOX30, RAB22A, STX17, TLK1, ZPBP, MYH9, NKD2, VPS41, SAR1B, A0A5F8AUC0, ATP6V1C1, CHMP2B, MYH10,
RAB11A, RAB7A, TMED9, WASHC5, ATP6V1B1, TM9SF1, ARFGAP3, ATP6V1B2, GBF1, FHIP1B, SLC35D3, HID1, VPS16, ATP6V1D, RAB2A, SLC9A8, C9orf72, VAMP4, VAMP3, STXBP1, LOC694628, RAB39A, CUL3, TMED10, MX2,
A0A5F8A6J7, HPS1, ATP6V1G2, ARF1, ATP6V0A1, ABCA1, CYLC1, PRRT2, ATP6V1G3, AGFG2, SNAP47, PLEKHF2, ARFGAP2, USO1, STAM2, ATP6AP2, STX5, TOM1, LOC703257, F7HKL3, A0A1D5QK65, GARIN1A, AP1M1, VPS11, STX11,
RUFY4, VPS37A, SNAP23, YIPF5, UBR4, CLN3, CHMP4C, SEC16A, CORO1C, KIF13A, VAPA, VPS33A, STX1A, SYT7, TMPRSS12, SNX3, DNM1, STAM, PEF1, LRRK2, DNM2, SEC31B, STX19, PLEKHA3, AP3B1,
SEC31A, STX3, SEC23A, DTNBP1, ZDHHC20, RAB38, VPS8, MAPK15, RAB20, HOOK2, VAMP1, SEC23B, SAR1A, CHMP6, STX2, VPS4B, VPS37B, GOSR2, CIDEB, DNAJC13, SNAP29, STXBP2, VPS37C, SYT4, TSG101,
PHETA2, ARFGEF2, BACE2, CHN2, ANXA2, TMEM175, HOOK3, PTPRN, STX1B, SNX19, PMEL, SEC24C, ATP6V0A4, PICALM, PFN4, TMEM9, ANKFY1, SAMD9, PLEKHM1, SNAP25, SNX33, SURF4, GOLPH3, CHMP4A, HOOK1,
EEA1, USP8, SNAP91, VPS39, RUFY1, SEC22B, BLOC1S4, ATP6V1H, KLHL12, EXOC8, DNM3, APOE, SPACA1, CFAP65, PI4K2B, CORO1A, STX7, RAB7B, DYDC1, VPS28, VTI1A, STX6, RAB1A, ZPBP2, ACTL7A,
RAB8A, VAMP8, SNX1, ATP6V1G1, LAPTM4B, ACTL9, ATP13A2, ZDHHC2, BET1

Identifier: GO:0016050
Synonyms: vesicle organisation
Parent terms: is a organelle organization
Child terms with annotated genes: phagolysosome assembly (10); vesicle budding from membrane (59); vesicle coat assembly (18); vesicle fusion (77); endosome organization (54); synaptic vesicle maturation (16); secretory granule organization (29); pigment granule organization (13); extracellular exosome assembly (1)
